Transcription factor: PIL5 (AT2G20180)
Species: Arabidopsis thaliana
Database: AGRIS AtRegNet

Confirmed direct targets, PMID 19244139 (18):
SK13, TPL, ARF2, SCL3, ESC, AT1G72820, AT1G03990, AGL44, TPR2, AT4G35850, AT3G13310, AT3G14205, AT4G24160, HB22, AT3G15200, STE1, ATTPPA, NAC014

Confirmed direct targets, PMID 23825216 (1):
HAK5

Confirmed direct targets, activated, PMID 19244139 (110):
ABCC5, ABI3, ABI5, ACDO1, ACHT4, ACR3, ALDH2C4, ARA-2, ARF18, AT-HSFA7B, AT1G01260, AT1G03590, AT1G03610, AT1G14910, AT1G16840, AT1G16850, AT1G17830, AT1G19110, AT1G22060, AT1G27990, AT1G49500, AT1G56220, AT1G62290, AT1G67310, AT1G68670,
AT1G69840, AT1G70790, AT1G75490, AT1G75810, AT2G38465, AT2G44920, AT2G45590, AT2G45620, AT2G45820, AT2G45910, AT3G03150, AT3G14360, AT3G25870, AT3G47650, AT3G52500, AT3G56350, AT3G57020, AT3G60690, AT3G61420, AT4G18650, AT4G24110, AT4G28240, AT4G33800, AT4G37550, AT5G01720,
AT5G01950, AT5G02580, AT5G06980, AT5G07020, AT5G08139, AT5G10740, AT5G23850, AT5G28300, AT5G35660, AT5G49710, AT5G61590, AT5G65380, AT5G66590, ATAF1, BAG7, BEH4, BGLU44, BIM2, BRG3, BUB3.1, CAT3, CBSX5, CKX5, COL4, CYP78A7,
CYS2, DYL1, EXL2, FHL, FP3, GBF3, GI, GID1A, GLYI8, GRF8, HA11, HA4, HAI2, HSD5, IDD1, LBD40, MIPS1, NIT1, NUDX25, PHYA, PHYB, PIL2, PSB27, PSY1, PYE,
RAD23C, RGA1, RING, ROPGAP3, SIR, SOM, SPPL4, ST2A, UP6, WNK4

Confirmed direct targets, repressed (1):
- NAC042 (NAC domain containing protein 42)

Confirmed direct targets, repressed, PMID 19244139 (61):
- ABCB4 (ATP binding cassette subfamily B4)
- ABCG11 (white-brown complex-like protein)
- ABCG15 (ABC-2 type transporter family protein)
- AGP15 (arabinogalactan protein 15)
- ASPGB1 (N-terminal nucleophile aminohydrolases (Ntn hydrolases) superfamily protein)
- AT1G19450 (Major facilitator superfamily protein)
- AT1G25550 (myb-like transcription factor family protein)
- AT1G26270 (Phosphatidylinositol 3- and 4-kinase family protein)
- AT1G31240 (Bromodomain transcription factor)
- AT1G32920 (uncharacterized protein)
- AT1G74940 (cyclin-dependent kinase, putative (DUF581))
- AT1G79150 (binding protein)
- AT1G80440 (Galactose oxidase/kelch repeat superfamily protein)
- AT1G80530 (Major facilitator superfamily protein)
- AT2G16660 (Major facilitator superfamily protein)
- AT2G21520 (Sec14p-like phosphatidylinositol transfer family protein)
- AT2G27500 (Glycosyl hydrolase superfamily protein)
- AT2G42770 (Peroxisomal membrane 22 kDa (Mpv17/PMP22) family protein)
- AT2G43500 (Plant regulator RWP-RK family protein)
- AT3G17830 (Molecular chaperone Hsp40/DnaJ family protein)
- AT3G21540 (transducin family protein / WD-40 repeat family protein)
- AT3G54000 (TIP41-like protein)
- AT3G62630 (stress response NST1-like protein (DUF1645))
- AT5G03370 (acylphosphatase family)
- AT5G05600 (2-oxoglutarate (2OG) and Fe(II)-dependent oxygenase superfamily protein)
- AT5G10750 (enhanced disease resistance-like protein (DUF1336))
- AT5G42250 (Zinc-binding alcohol dehydrogenase family protein)
- AT5G60670 (Ribosomal protein L11 family protein)
- AT5G65300 (uncharacterized protein)
- AT5G65900 (DEA(D/H)-box RNA helicase family protein)
- CAX2 (cation exchanger 2)
- CP1
- CRF1 (cytokinin response factor 1)
- CRF2 (cytokinin response factor 2)
- CRF3 (cytokinin response factor 3)
- EXL3 (EXORDIUM like 3)
- EXPA10 (expansin A10)
- EXPA8 (expansin A8)
- GATA1 (GATA transcription factor 1)
- GRF5
- GRXS13 (Glutaredoxin family protein)
- GTL1 (GT-2-like 1)
- HAT1 (Homeobox-leucine zipper protein 4 (HB-4) / HD-ZIP protein)
- HEC1 (basic helix-loop-helix (bHLH) DNA-binding superfamily protein)
- IAA16 (indoleacetic acid-induced protein 16)
- IQD22 (IQ-domain 22)
- JAZ1 (jasmonate-zim-domain protein 1)
- KUP3 (K+ uptake transporter 3)
- LBD41 (LOB domain-containing protein 41)
- MFP1 (MAR binding filament-like protein 1)
- NAC019 (NAC domain containing protein 19)
- PUB19 (ARM repeat superfamily protein)
- RALFL34 (ralf-like 34)
- RSW10 (Ribose 5-phosphate isomerase, type A protein)
- SCE1 (sumo conjugation enzyme 1)
- SIP2 (seed imbibition 2)
- sks4 (SKU5 similar 4)
- THE1 (protein kinase family protein)
- UGT84A2 (UDP-Glycosyltransferase superfamily protein)
- VPS24.1 (SNF7 family protein)
- XTH28 (xyloglucan endotransglucosylase/hydrolase 28)

Unconfirmed direct targets, PMID 19244139 (559):
GAI, DGR2, CDSP32, AT5G66580, PCK1, BPS1, FAD2, AT2G45610, AT5G47060, PLS, TIFY10B, ATPK7, AT1G21590, AT1G60180, ABCD1, BEH2, AT4G01245, PHB6, XIB, AT3G60150, AT1G12440, AT5G51340, AT3G59150, AT1G23700, AT3G24040,
NAC102, AT3G12320, SK20, PMT6, IYO, AT3G24210, AT1G15680, DPL1, ATSTE14B, AT1G71530, RSH2, LEA14, AT1G01730, TUB8, AT3G50800, BT2, SAP10, EDA8, AT3G08030, AT3G16010, AT1G30440, RHL41, MSL6, AT5G58660, SRG3,
PIL5, EHB1, AT5G14550, AT2G28390, AT1G07170, AT5G54950, MIR159a, AT1G69000, AT1G20990, AT2G42955, AT5G02540, PCS2, ERD5, BBX29, AT1G73130, ACS2, TIM44-1, AT1G19460, AT2G21180, ARL, PIP1A, AT5G02530, AK-HSDH I, PLAT3, TPX2,
WRKY22, AT4G25260, AT5G02590, GA3OX3, AT5G65660, TAA1, AT1G79470, ASN1, AT1G64620, AT4G22190, AT5G59230, JAZ3, AT3G07260, SMT3, AT2G30990, AT2G21510, AT5G23930, UBC16, MPK11, AT1G22810, AT1G80620, SHOT1, ABIL1, ARO3, AT5G64550,
AT5G05430, AGP20, ABO3, WES1, FRO2, AT2G36410, AT3G08020, AT5G65400, AT5G14650, AT3G63006, AT5G58000, AT1G17940, TAPX, AT5G58610, AT5G54970, AT1G16740, AT1G05670, CPC, AT1G15120, AT1G75340, AT3G16820, EXPA9, AT1G22190, AT5G03710, AT1G04360,
AT5G06970, AT2G42360, emb1473, AHL22, HB-1, AT1G01310, GSTU19, AT3G26510, ROPGEF1, PDX1L4, AT5G05240, AT1G71520, AT2G42350, AT1G20970, AT4G27980, DEAR2, SCPL19, AT2G19806, AT1G76600, AT4G36770, AT2G42970, AT3G14240, AT5G67411, AT2G25460, XLG1,
SCL13, AT1G25320, AT1G70150, NRT2.7, AT5G63520, RLP22, CYP76C3, AT1G23710, AT3G10020, EMF1, RAP2.2, AT5G49690, VND7, AT3G21100, AT5G62660, EXO70D1, AT2G43490, AT4G36370, AT1G75360, ABCC10, DMP2, LCR57, SIG4, AT1G75480, AT1G24265,
AT1G69890, AT3G29577, MUM2, RS40, HVA22J, AT1G79170, AT2G37750, CHL-CPN10, WRKY2, SEP3, APD3, ECT9, CHX20, AT1G27210, AT1G73110, AT4G02950, PERK9, TGA4, AT5G10745, ERF12, AT1G04150, AT5G20190, AT5G13760, AGF2, AT1G62370,
AT5G56260, TPPG, GID1B, CEN2, VSR5, AT2G44660, AT2G31390, CEV1, AT4G22000, ABCB15, AT3G15240, AT5G08270, AT4G03010, AT4G36660, AT1G73530, ERF-1, SMAP1, AT4G16490, DAR3, SWI1, AT1G03982, EXO70G1, AT3G56360, AT1G73900, AT5G05180,
KAB1, AT5G06990, EXGT-A3, AT4G37880, CRF4, AT4G36010, AT1G68660, PIL1, PCK2, AT4G23635, RABA1f, AT1G15790, LBD39, AT4G27450, AT1G71090, AT5G44220, AFP3, AT2G19460, AT1G72810, TUF, SK32, NRT2.6, AT1G02350, MEE31, AT1G51520,
FBA4, ACD2, AT1G67590, OASC, LSH10, BT4, AT5G58330, AT4G35070, J11, AT1G53180, ERF4, AT1G19200, AT2G46420, AT2G47010, AT3G50730, EMB2217, AT3G05640, PAI2, CDKD1;1, sks18, GSH1, BAM1, ZFP10, HMGS, AT1G71490,
AT5G20030, GolS1, AT2G27060, AT4G34540, AT1G66890, AT5G03140, ZIP4, AT5G62650, Y14, WRKY23, AT2G20515, AT5G59790, AT5G51560, RTFL17, AT2G42780, RTNLB3, AT5G39240, RHA2B, AT3G10405, AT5G39060, AT2G42340, AT1G73885, MGP3, PUB26, AT2G42760,
SRFR1, AT2G26720, AT3G63340, MYBR1, ARA12, AT5G66740, AT5G39070, AT3G61160, OPT3, AT3G05110, AT5G39080, AT1G20110, ELIP2, NUDT21, LBD16, AT5G67290, UGT74E2, AT3G47630, AT2G18780, GRF1, AT3G27590, AT4G11040, DTA2, EXO, AT5G54480,
LCR54, AT1G80290, AT1G19490, HYD1, PSAH-1, AT1G80580, GRP-3, AT1G62420, ZIF1, AT3G62650, AT1G64710, FH8, AT1G20100, NRT2.2, AIL6, AT2G42960, PHS2, BBX28, IMD1, AT1G71080, UGT89B1, IMPA-4, APS3, NEDD1, AT3G03170,
AT3G13000, UGT85A1, AT5G05250, AT3G23910, GCL1, AT1G67785, AT1G09520, VAMP725, AT4G23110, PAO1, iqd33, AT3G09010, PEP, AT1G15670, AT4G27300, GT18, AT2G31580, KICP-02, AKR4C8, AT1G79160, IBH1, AT3G47940, JAZ6, AT1G69030, SLAH2,
AT4G03420, ATXRCC1, AT1G72460, AT2G44670, MEE8, AT1G21000, AT4G10010, MIOX2, AT4G23620, AT1G19210, NOGC1, KAI2, AT1G32710, BT3, ARABIDILLO-1, AT5G49700, SZF1, MAPKKK13, AT1G73660, SPD1, P1R3, AT1G22830, AT3G50790, AT5G03700, AT1G71070,
AT1G01840, ZF2, AT1G49490, AT1G77480, TPR1, ABCG43, AT2G34930, PDE345, MPK15, BUG22, FBH4, AT3G24420, AT4G28230, AT1G09245, AT2G36240, GBF2, SD2-5, GH9C3, AT5G65590, AT1G15125, AT4G18630, AT1G03220, TTL4, WIN1, AT1G12450,
AT5G59830, AT5G20200, AT5G54980, AT4G25390, AT3G10415, CBF1, AT5G57120, AT3G61185, ERF10, AT1G02410, AT5G09620, SCPL49, ELF5A-1, AT3G63003, MAKR2, VDAC2, AT3G62640, CHC1, AT2G42975, AT2G18876, TIM, AT1G70420, PEX11B, WRKY18, HFR1,
IAA2, AT5G05965, UGT76E12, TPS8, AT5G23280, emb1507, AT1G61400, AT5G60680, AT1G73120, AT4G32480, RLP21, PFT1, KUP6, AT3G03180, GolS2, HAI1, ICL, AT2G27505, TPS7, AT1G01250, SQE2, SMC2, AT5G02570, ABS2, SBT5.4,
PRORP2, AT4G36000, AT2G45670, PYL5, AT5G35657, AT2G23440, TGA1, HB4, PDC2, AT4G36790, GTE2, AT5G65440, WRKY33, AT4G32020, BHLH100, ABCG34, RCI2A, AT3G56340, PRR5, AT5G39090, AT3G61680, SS3, AT3G11420, TIC, FLA17,
AT5G65290, AT5G58620, ABR1, DREB1A, AT1G01830, TBL8, LCR67, AT2G32160, AT1G19190, AT2G40600, AT5G20170, UBP23, ACR8, RBCS1A, AT1G03810, ORA47, ALDH10A8, SYP111, IQD26, AT4G37480, BME3, AT4G29090, SIS, AT2G31010, AT5G08230,
AT5G64420, SRF3, AT1G30020, PIP1B, AT1G14730, PAR1, AT1G15810, AT4G17450, AT1G64700, MPL1, AT1G80280, FLA6, AT3G15220, ftsh3, WRKY17, GDH2, AT2G25690, A/N-InvC, ICK1, CIB1, LCR31, AT4G01130, AT2G32970, AT1G73480, AGP7,
AT4G29790, AT3G07250, AT2G36030, TCP11, AT1G16860, AT5G01960, AT1G09260, NAC032, AT2G30780
